Organism: Homo sapiens
Source: Harmonizome dataset Klijn et al., Nat. Biotechnol., 2015 Cell Line Gene Expression Profiles
Set type: cell line
Association: gene-cell line associations by differential expression of gene across cell lines
Measurement: gene expression by RNA-seq

High expression (1294):
BNIPL, SPA17, MAP6D1, EI24, MED7, TP53I3, ANXA9, MPP7, HIF1AN, KCTD3, SUMF1, KIFBP, MLH1, TRPS1, COX15, SUOX, WWC3, PAK2, RACGAP1, TRAPPC4, SDHAF2, PGCKA1, DHTKD1, KCTD6, SFXN2,
ABCC11, PARPBP, FKTN, VPS33A, NRAV, PUS3, DPH6, LURAP1L, WDR55, DOLK, FYTTD1, VPS26B, VIPAS39, ALKBH1, MIR3656, BBOF1, ALDH6A1, HARBI1, ARL3, PPP6C, CHURC1, ACOX2, SLC61A1, RAB18, ZW10,
DERA, ARMH3, PIGX, MTCH2, PTPMT1, ISCA2, TMED2, LSM3, PMCH, SETD9, IFT46, LRRC46, HYLS1, ZNF35, DNAJC28, TCTN3, REEP5, MBTPS1, NPEPPS, SNX19, ANAPC7, TFRC, MICB, ECT2, ORMDL2,
MED13L, SCYL2, ZNG1E, PARL, PDZK1, PCDHB13, GNMT, MFN1, TGFB3, DND1, PPP4R4, FKBP4, ARID3C, PRCP, TMBIM6, CFAP206, COPZ1, ERI2, PRKAG1, ACTL6A, ODAD3, ALDH9A1, FBXO45, MRPL49, CA12,
LCA5L, PTGR2, SURF1, POLR2G, RPEL1, AP3M1, TSPAN13, FAHD1, WDR53, RBSN, PKD1L1, STC2, C11orf65, HSP90AA1, EPM2AIP1, NDUFB5, ABCF3, ZRANB2-AS1, PIERCE1, MIR4742, PDHB, ACTR1A, GFM1, TMX2, GINS2,
GIN1, TTC1, BORCS7-ASMT, MRPL47, HEATR4, DPCD, RIOX1, LDHD, COQ6, CHRNA5, COG8, STAG3L4, MRPS16, GLE1, MFAP3, TMEM138, KANSL2, ASB8, PTP4A2, DARS2, EHHADH-AS1, KBTBD4, HFE, ZNF552, ZNF778,
DPAGT1, CAPN7, TIRAP, RPL35A, AMZ1, RDM1, GOSR1, EIF2S1, DRC12, SDHC, TRAPPC2L, MRPL43, ARFGEF1, ACOT2, ZMYND10, NEK2, COMMD9, MARCHF5, PIGM, CRNKL1, VEPH1, PPM1J, NHERF1, GSTM3, SPRYD4,
EFCAB11, ZCRB1, FAM114A2, IARS2, GNB4, GOLGA1, SPAG16, PIGW, LSG1, SGK3, RAB14, CLP1, AS3MT, MRPS18B, TMEM38B, GPR107, OSTF1, SPAG5-AS1, PARD6B, PXMP4, C8orf44-SGK3, PBLD, DNAJC14, IFT43, CWF19L1,
MYORG, PSMD5, FOXRED1, GATA3, ANO10, TMEM126A, DDB1, EIF2B2, COQ5, WBP1L, FRS2, WDR31, MCCC1, SEC62, TMEM167A, GTF3C4, NCBP2, RNF135, CDV3, JAK1, RHOT1, SATB1, ZMAT2, TMEM25, TIMM23,
FUNDC1, TMEM106C, LCMT1, ARL6IP1, GPBP1, KAZALD1, MAP3K1, RELL1, LYRM9, SBDSP1, AMFR, RIBC1, RAPGEFL1, TAF7, VPS37C, DNALI1, MRPL22, VPS8, TIMM8B, SMUG1, DIABLO, PRORP, RAB11A, CUL5, CDKN3,
TTC17, RNF14, MLYCD, CANT1, ACOT1, OSBP, ECE2, PDF, SIDT1, BLTP2, ACTR10, SEMA3C, STYX, SRPRA, CHEK1, NSF, POLDIP2, SLC25A3, TMEM254-AS1, RPP38-DT, COPS5, SIRAL1, AGGF1, HDAC11, LOC283335,
STT3A, TTC39A, ADCY10, LOC100506354, FPGT, GAPVD1, VSIG10L, PCYT1A, TMEM218, SDF2, PIGS, ANXA7, JPT1, ARL1, FAM8A1, ARF3, ACOX1, FSIP1, SPRTN, GREB1, MPHOSPH6, LINC00467, TKFC, PAAF1, TUBG1,
POP5, MED19, TOMM70, DTWD2, MIF4GD, DLAT, TEFM, DCPH1, DCUN1D1, COA3, NUBPL, PIH1D2, ATP6AP2, COIL, PPP1CC, AP1G1, ARMC1, TIMM17B, TOB1, TCTN1, SLC39A9, SIAH2, DNAJC19, MISO1, GRIK1,
LOC100131347, RABEP1, DSTN, CHCHD4, VPS11, OPA1, VPS25, RBBP7, TMBIM4, RNF13, RAN, CSKMT, SHLD2, SEC24C, BRK1, DCXR, NUDT12, GNPNAT1, GPN3, IQCH, BBS10, PTCD2, CINP, ANGEL1, POLR2H,
DNAAF8, RAB1B, SMCR8, ZC3H14, C11ORF48, MYNN, TBCE, LOC100288842, SHOC2, PEX12, FAM161B, EPS15L1, ETNK2, SLX4IP, LRRC73, RNFT1, TM9SF3, GHITM, RPP30, TMCO1, CRABP2, HCFC2, MRPS23, TENT5B, MCCC2,
GSTZ1, TMEM186, ABHD5, ALG8, IFTAP, GPKOW, BLOC1S2, DENR, UEVLD, SBDS, PRSS27, C12orf60, KCNK6, MRPS7, KDM7A-DT, LINC00674, DYNC1LI1, SEC22C, CREB3L4, REEP6, ELP4, PFKFB3, EIF2B5, TESMIN, RHPN1-AS1,
ALOXE3, DLG2, EAPP, COPB2, ERAL1, H2BC8, GGPS1, MIR4723, MRPL45, OXSM, ALG3, HSD17B8, LOC93622, SLC46A3, EMC3, WDR26, TMED10, SCAMP1, PPIA, CSE1L, EARS2, SLC49A3, YIPF1, EHHADH, NAAA,
ELL3, EXD2, CKMT2, ADK, TTC23L, LIN52, CRCP, ZBTB6, CCDC15, PIP4K2C, HSDL2, HSPA8, HSD17B10, FBXO16, CNOT12, CTPS2, PDCD6IP, CSTF2T, MRFAP1, ECI2, ATP5PD, ADPRHL1, XBP1, HMMR, BCAS4,
RBM4, EXOC6, CCDC6, TRUB2, LOC100130746, FBXO3, SAXO2, FBXO22-AS1, FBXO22, PPP2R5E, PHYH, RWDD2B, HSBP1, KPNA2, TMTC3, ERLIN2, SH3BGR, MPP2, PSME3, UBE2V2, ODR4, SEC22A, PMS2P4, APRT, RNF26, KDM4B,
MON2, DYNLT2B, SNX2, MRPS17, SPTLC2, MCCD1, CGRRF1, FKBP5, TAF9B, CWC15, SLC35D4, SAMD15, FKBP3, TMEM223, CHUK, ZBTB42, GOT1, TEX56P, CCNB2, TSFM, TRMT10C, RETREG3, SLC35A4, UNC119B, PPP2R5A,
ABAT, PMS2P5, TMEM41A, CDK1, PTPA, LOC100507283, ZNF410, PRDM11, NME1, TIMM10, RABGAP1, ABCA12, DNAJC30, PPP3CB, ATP5F1B, PAIP2, ATXN7L3B, NIPSNAP3A, TSTD1, H2BC4, DCAF6, TRIAP1, FAM151B, NKAPD1, ERGIC2,
AAR2, PIGU, CHCHD1, HARS2, TTC8, MRPL58, RMDN1, MIR4680, HYKK, TMEM139, ALG9, SRP54, METTL2A, YIF1A, TTC39B, SLC35E3, KRT10-AS1, PDCD4, CFAP45, TMT1A, PA2G4, NFIA, CAP2, RPS24, FLJ37201,
ARPC3, VCF2, UBE4A, BORCS7, SLC25A18, TMEM254, VMA12, SKA2, ATP5MC2, ZMYND11, CFAP126, GDI2, STYXL1, TMEM179B, RAD23B, BFSP2, TM7SF2, CLBA1, RBM27, ACAP2, HNRNPF, GGCT, BLZF1, ATAD1, NDUFS2,
CIPC, TMEM141, UQCRC2, TNKS2, PARG, ZNF718, TMEM128, H2AC7, PIGN, TOR1B, KAT7, PSMC6, HID1, PEX11B, SAR1B, NTPCR, DCTN4, CEP70, ZNHIT3, SYCP2, GJD3, IQANK1, VDAC3, KIN, RABL3,
LRTOMT, STRAP, MIR4700, IRX5, PRPF4, CCDC152, SKP1, PRR13, DLG1, ZNF32, SCFD1, TMEM79, TRMT1L, SRPRB, RRN3, SELENOP, TNFRSF10C, XYLT2, RBM14-RBM4, IPMK, POLR3B, HPS6, LRR1, GK5, DNAL1,
CPSF2, EMP2, ARCN1, CCT2, MARVELD2, ENSA, WIPF2, SELENOT, BBIP1, CCDC125, FMN1, NDUFA2, SENP2, FPGT-TNNI3K, HSDL1, CS, SUV39H2, NDFIP1, EFNA3, INIP, WAPL, ZWINT, ARSG, OTUB1, TRIM32,
MFAP1, POLE3, ACER3, UBL3, SLC66A3, JPT2, CIDECP1, HILPDA, ESRP2, RARA, PSTPIP2, SLC38A9, SNORD4B, H2BC7, MRPS22, TYW1, B4GALT1, MAN1B1-DT, GYG1, EAF1, LDAF1, TBC1D30, COPRS, MAGEF1, DHRS13,
LTAP1, ATP5F1C, UBAC2-AS1, SDHD, COPA, LRSAM1, CPNE3, SAXO4, YTHDF3, HCG25, HSD17B1, FBXO36, TSR2, TMEM135, LYPLA1, FXR1, CPT2, ABITRAM, APOO, RBM22, METTL6, MOCS2, BSX, UNG, AKAP10,
SENP5, MRPL39, MRPS14, WDR5B, HELLS, H2BC12, IQUB, SLC25A20, KCTD21-AS1, MUC1, DRC9, B3GNT1, H3C4, GPD1L, ARPC5L, SENP8, NCBP2AS2, SIAE, MMAB, TOR1A, SURF2, ACBD7, NDRG3, SNX24, TWF1,
PDXDC1, MRPS11, PSEN2, TOM1L1, NUDT5, B3GNT4, AK8, FRA10AC1, SYS1, TRIP4, COG2, PREX1, ATP5MJ, TPD52L1, DTD2, CHCHD2, SNW1, H2AC17, ANXA6, MTERF2, MAP3K13, BCDIN3D-AS1, THSD4, HLTF, INTS5,
CFAP221, WIPI1, CTSD, CYB561, PEX6, CACNA1I, SLC35A2, AAGAB, MIR922, TMEM116, CALCOCO2, TBCCD1, PTGES3, TMED3, ELP1, H2AC13, LOC100130093, CDC73, MANBA, NDUFS3, MKRN2OS, MBTPS2, SLC50A1, VPS45, FGD5,
MRM2, DYNC2I2, GSPT1, NABP2, TMEM268, ERCC8, FAM86EP, LOC100294145, SHMT1, C9orf152, PRPF19, PEX19, ZNF613, PIK3CB, IGFBP4, SMARCD2, SDSL, RSRC1, ZNF207, MBOAT1, CYB5D2, TCTN2, SNAP29, CAPRIN1, USP27X-DT,
UBE2N, BAHD1, MTHFSD, RPS6KB2, SEC61A2, MINDY1, CD82, JMJD4, SC5D, MKS1, SUDS3, LOC81691, ELAPOR1, NKAIN1, PWP1, CARD14, ZFP91, STXBP4, CHMP1A, UTP18, TBC1D12, POC1B, LOC100131132, TRIM17, DCTN2,
PSMA6, RBBP5, AKR7A2, PPA2, ETFBKMT, SWI5, STRA13, NEMP1, RPN2, CCDC43, ZFYVE21, NDUFB1, SLC22A5, LNPEP, ARRDC3-AS1, RNPEP, CTSF, STK4-DT, ATP6V1D, TPRN, PNMA1, TMEM183BP, ERH, RBBP8, CREG1,
PMVK, DUSP3, FANCM, DHX40, GSTO2, AP2B1, RAF1, KATNAL2, PDCD10, REEP3, POMT1, MORN2, PSMA2, CLU, GTPBP4, CPEB3, RPUSD4, ELOVL5, GLB1, EIF4E3, GRINA, ATP5MC1, ZNF876P, WDR38, XXYLT1,
G6PC3, IPO11, MTFR1, ABCC6, DPF2, PDRG1, IDE, RMI2, ALG1, MIEF2, BCDIN3D, GNS, JKAMP, ACAD10, EPN3, SNAPIN, CDC23, ISG20L2, ACAD8, TMEM50B, SMYD2, ALKBH3, FRAT1, SETD3, KLHDC9,
COG7, IMMP1L, DBR1, KCTD21, GPR137C, APLP2, RAB25, RMND1, CCDC90B, ADAM15, TMEM134, NCAPD3, RALGAPB, TRIP11, SYNGR2, DLG5-AS1, CERS2, RNF139, FBXW2, LOC400590, DDX52, LLPH, LINC01588, TMEM229B, MMRN2,
METTL1, UBQLN4, ZNRF1, DDIAS, FN3KRP, ZNF639, MED6, DAAM1, GSE1, MIR4657, LARGE2, MRPL15, NEK10, MIR3615, PBX1, MRRF, VDR, IVD, S1PR5, TSPAN31, ATP6V1H, EIF1AD, MRPL24, BAG5, COMMD10,
ATP5PO, PIERCE2, PMPCA, PDHX, MRPL9, ACKR2, DNAAF19, ADIRF-AS1, ATMIN, MYG1, RDH12, UBR7, PAFAH2, MRPL27, EIF2B1, SUMF2, CNOT10, MRPS10, GATC, SLC25A44, EEF2KMT, TMEM44-AS1, OAZ3, LMLN, ATP23,
GXYLT1, ASTN2, AHCY, ADIRF, CTBP1-DT, TSNAX, NDUFA8, EIF2AK1, COPS4, UFL1, HECTD2, ATP6V1G1, ZNF41, PPP1R2, KRT10, SLC31A2, CMYA5, NOL3, NFYB, PHC3, VPS52, RCC1L, CLTC, NAT1, TMEM120A,
CHRNA3, RUNDC1, CNIH1, TUBD1, BLTP3B, ARL8B, MRE11, H2BC21, LOC646021, BRF2, PGGT1B, TFAP2C, SMPDL3B, NOL11, CHORDC1, SLC22A23, LAMTOR1, RPP38, PSMB7, DDX31, MYL6, GRID2IP, NSL1, NDUFA12, ADCY6,
SPCS1, ZFAND4, MPZL3, PPIC, CRAT, ZNF485, TCTA, TMEM60, SBNO1, PIK3CA, H2AJ, USP30, COG4, ZNF268, PRDX4, SIDT2, SNAP47, ENTPD5, FAM149B1, ALDH3B2, DSN1, NUP37, GET1, GSKIP, MAPRE1,
CFL1P1, BKGD, UTP6, PRKCI, FARS2, BLVRA, CAT, KIF11, ZNF20, BNIP1, AZIN1, SYNJ2BP-COX16, ABCA3, DCTN5, H3C10, CFAP298, FER1L5, EXOC3-AS1, RPL32, INTS7, ZNF233, FAABTP, EDARADD, MAPT, TTC12,
CLDN1, TMEM203, GEMIN2, SNORA71E, DBIL5P, LYSET, C12orf43, ETFA, GPD1, MPC2, SCAI, TRIM3, DNAJC27-AS1, NCOA4, RARS1, OSGIN1, BPNT1, ZNF844, CRADD, RPL36AL, LOC100288798, RPUSD3, SPPL2A, SPATA2L, FOXN3-AS1,
TSPYL1, FITM2, DNAI7, GMPS, MOCS3, RUSC1, IK, GEMIN8, BMPR1A, DOLPP1, ZBTB26, MMS19, ALDH4A1, INPP5J, PRIM1, COX16, UBE2T, DCP2, FAM120C, PPP2R1B, TMEM68, SRP68, TRAPPC6B, BROX, PMS2,
PTGDR2, PPP2R5C, USP13, RGL2, C1orf56, NPM1, IDH2, CCDC22, ARF1, NIPSNAP2, LOC644762, IFT25, MIR4701, YWHAB, MSH3, ZBTB41, PTTG1, ATPAF1, TOP3A, PRUNE1, DMAC2L, EIF3J-DT, YBX2, PRPSAP1, DNAJC22,
PSMD2, TAF11, ESYT1, PGBD3, TTLL5, RHNO1, LMCD1, ILF2, NGRN, EPHB3, RNF170, ZFR2, TLCD1, PPP1R2B, PRRG4, PTRH2, CATSPERZ, CRBN, FTCDNL1, TMEM126B, POC1A, TIMM17A, CRNDE, ETFDH, KLHL9,
FKBPL, CEP83-DT, GOLGA7, NEU3, DUS2, EBAG9, PLEKHF2, RTRAF, CISH, DDX56, GSS, ANKRD49, SYAP1, PCDHB14, CDC42SE1, ZNF140, ATG3, CFAP68, CHPT1, EEF1AKMT3, RAB5B, DHCR24, TATDN3, MRPS27, CDH1,
CARNMT1, AIMP1, PLK2, DNAH14, STIP1, ZNF19, RPL7A, MAFG-AS1, CCNE2, LOC148709, SLC39A11, ZNF433, MDH2, USP10, VPS29, MORN4, SNAP23, SMG7, KICS2, CAND1, PCMT1, SNX13, RRP12, DCAF13, PRPH,
PPM1K, NDUFAF1, PPP1R3D, TLCD2, ZER1, SMARCE1, CWF19L2, KRT8, ARRDC1, ATOSA, TDRKH, KRT19, EIF3M, SLC30A5, PCCB, RCAN1, COA4, CLMB, SACK1D, MIER3, PHTF2, AUTS2, MTREX, ADHFE1, HMBS,
DORIP1, DCUN1D5, POLL, RTN4IP1, DEPDC4, SYT12, SPACA9, SLC16A6, GTF2H2C, CISD1, RBM18, SEC16A, PDK2, SPATA33, MLX, ST14, METAP2, GPR160, COQ4, FDXACB1, MAPKAP1, USP27X, CFAP157, MIR4720, APOE,
ZNF138, JMJD7, SEL1L, SVIP, TAB2, PIGH, THAP6, RNF10, ATL3, RPLP0P2, L2HGDH, POLR2K, SYNE4, FBXW4, NR1I3, PHACTR1, CAPN11, SRSF9

Low expression (318):
RPS6KA3, SNORD32A, LPIN2, LOC339666, TMEM91, UPK3BL1, PLK3, MNMIP1, EVA1B, AMY2B, PM20D2, SNORD34, LBX2-AS1, MED23, FTL, ABCC4, POLR1HASP, ZNF436-AS1, PRR4, LOC100133039, LIME1, LOC100507462, MAFG, AGPS, GHRLOS,
TPM4, ZNF384, ARID1A, CLASP1, DDX12P, ANKS6, YJU2B, SLC25A53, SNORA5C, TMEM86B, SAP25, ANKH, IL23A, BAX, CIRBP-AS1, PRH1-PRR4, C1orf162, PMS2P9, SMG1P7, LOC285074, SPEN, ZNF484, CROCCP3, AGBL3, PHKG1,
PPP1R12C, PHRF1, GNG3, TYK2, CCT6A3P, MT-TM, PNPLA6, POLR2J2, FAM229A, MGC16142, ITGB1BP2, C19orf12, SNORD58A, NAALADL1, RANGRF, AHSA2P, HSPA12B, LRRC8C, SNORD95, SPSB2, NPIPA5, CSNK1G2, SPATA1, UBE2Q2P1, NOTCH4,
GRK5, GADD45A, SRPK3, CAPN10, DPP9, CAMK2D, NLRC4, SNORD14A, CUX1, CD320, CAB39, ATG16L2, KCNQ1OT1, BTBD19, TOP3B, SIN3B, APLF, PNKP, ZC3H7B, MNT, RPL13AP20, LOC441124, REXO1, CSNK1E, MIR1182,
RTEL1, LOC100506458, ORMDL1, STK25, RGS5, SRSF4, ZNF746, PDIA6, DPP9-AS1, PIP4P2, NSUN5P1, RTEL1-TNFRSF6B, NBPF11, CC2D1B, ABTB1, PIKFYVE, INPP1, ARID5A, SHFL, BICRA, ANKRD36, MACF1, POLR2J3, C15orf62, SUPT7L,
ATAD3B, FRS3, MAP3K10, KATNB1, KMT2E, MAPK8IP3, REV1, DNM3, PTDSS2, DTX2P1-UPK3BP1-PMS2P11, CYP2D7, LOC389247, ZBTB20, POU2F2, ATXN7L2, SNORD23, LENG8, GIGYF1, CCDC93, CAVIN4, SLC71A3P, PHB2, LOC100506804, CNKSR3, LOC100653137,
PPP6R1, CIDEB, LOC100506314, PI4KAP2, LOC100128077, MIR7-1, TJAP1, PPP6R2, DISC1, LINC-PINT, NME9, SNORA48, USF2, ST7-OT4, RNF220, ILF3, RBM33, CDKN1C, MYPOP, SFXN5, SNORD48, RNF31, KCNK7, GGN, BTG3,
NOP9, LOC400927, ADCY7, DGKD, LOC100505870, PCGF1, SNORA21, PABIR3, DCAF4L1, CCDC150, SCARNA12, ERFE, SAMD4B, LINC01126, KIF28P, GARRE1, N4BP2L2-IT2, RFTN2, FASTKD1, PLEKHM2, ECHDC1, ANKZF1, MT-TA, GPX1, ACIN1,
UBR4, NPR2, HSD17B11, FKBP11, LOC100130548, NOP2, FAM86FP, MAP1S, POLD1, MARK4, SH3BGRL3, UPF3B, KLRA1P, FLJ38717, BICD2, SH3KBP1, CUL1, CHKB, SLC25A34, TNXB, ATXN2L, PKD1P1, TAF1L, CLK1, BCL2L2-PABPN1,
GOLGA8A, PABIR2, GUSBP11, LOC150776, NPFF, PRR12, TRRAP, PABPN1, UBE2H, C1QTNF12, TNFRSF13C, ACSL4, SNORA61, MFSD12, CHKB-CPT1B, PILRB, FHIP1B, PLEKHM3, ANGPTL6, PAN3-AS1, MIR23AHG, DEDD2, SNORD99, SP3, SPON1,
APOLD1, MIR3176, SSC5D, DGUOK, EIF5AL1, ADAM17, ZFAND5, FBXL13, TGFBR2, KMT2B, WASH2P, RTCA, FHOD3, FZD6, SNORA56, CCDC82, CARINH, SMC6, INPP4A, GPR35, ZNF224, LOC100130331, SOCS2, ARHGEF1, CPSF1,
LOC100506486, AIFM2, GOLGA8B, ECM1, LOC100505716, LOC100379224, ANKRD10, AKAP8, TRAPPC12, ZNF598, WDR27, ZGPAT, ANKRD10-IT1, SF3A2, NPIPB3, C17orf107, SMURF1, CPAP, TMEM158, LOC644656, AKAP13, ZNF714, CNOT3, RLIM, FMNL2,
SNORA70, AFDN, LOC100289561, NSMF, SH3PXD2A, DDA1, ATAD3A, TPI1, ANKRD19P, MITD1, SNORD43, STAC3, C6orf163, C1GALT1, LOC341056, COL11A2, PHC2, SNORA65

Set: T-47D
